CEBALID Syndrome
Rattus norvegicus, Rat Genome Database disease ontology annotations

A complex developmental disorder characterized by global developmental delay, variably impaired intellectual development, and craniofacial and structural brain abnormalities. Brain imaging shows crowding of the posterior fossa, including rhombencephalosynapsis (partial or complete loss of the cerebellar vermis with fusion of the cerebellar hemispheres), as well as perisylvian polymicrogyria and cerebellar hypoplasia/dysplasia.

Identifier: DOID:9000547
Synonyms: CEBALID; craniofacial defects, dysmorphic ears, structural brain abnormalities, expressive language delay, and impaired intellectual development; MCTT; MN1 C-terminal truncation syndrome
Parent terms: is a Neurodevelopmental Disorders; is a Craniofacial Abnormalities
Evidence codes: ISO sequence orthology

Genes annotated directly (2):
- Mn1 (MN1 proto-oncogene, transcriptional regulator): ISO from OMIM; ISO from ClinVar PMID:25741868
- Mtor (mechanistic target of rapamycin kinase): ISO from ClinVar PMID:17360675
